SAM complex
Homo sapiens, Harmonizome dataset GO Cellular Component Annotations 2025

Link: http://amigo.geneontology.org/amigo/term/GO:0001401
Set type: cellular component
Association: gene-cellular component associations from curated gene annotations
Measurement: association by literature curation

Genes (13):
DNAJC11 APOOL CHCHD3 MICOS13 MICOS10 MTX2 MTX3 MTX1 HSPA9 CHCHD6 SAMM50 IMMT APOO
